DisGeNET
Organism: Homo sapiens
Source: Enrichr
Each entry lists genes associated with a disease.

KCNE2, KCNQ1, SCN5A, ALG10B, AGT, ALG10, KCNH2 (Acquired long QT syndrome)
AR, COL4A1, COL4A2, IS1, LPA, F5, PRH2, TP63 (Acquired porencephaly)
TERT, SNIP1, PTEN, BRAF, PLD1, SF3B2 (Acral Lentiginous Malignant Melanoma)
FOXG1, SUFU, IHH, KIF7, GLI3 (Acrocallosal Syndrome)
GRIP1, FRAS1, TBC1D20, RAB18, FREM1, FREM2 (Acrocephalopolysyndactyly)
TNXB, THPO, ELP1, TREX1, TCF4, CALR, SH2B3, AGXT (Acrocyanosis)
ZGPAT, NT5E, SLC30A4, DAPK3, PLIN2, SLC39A4 (Acrodermatitis enteropathica)
ADAMTSL2, TGFB1, SMAD2, LTBP3, FBN1 (Acromicric Dysplasia)
IL1B, IL13, TNF, HLA-DRB1, RBM45 (Actinic prurigo)
GLRA1, HEXA, GM2A, LAMA2, SPECC1L, MATR3, MID1, GPHN (Actual Aspiration)
TNF, IGLV1-50, TLR4, TNFRSF1A, HLA-DRB1, TNFRSF1B (Acute Motor Axonal Neuropathy)
ASXL1, EPO, FLT3, KMT2A, RUNX1, ALOX12, U2AF1, TP53 (Acute Myeloid Leukemia with Myelodysplasia-Related Changes)
PER2, VDR, HMGCR, LSS, DHCR24, FLOT1, LDLR (Acute Q fever)
IL10, IL6, IL13, IFNG, MIF, TNF, HAVCR2, TLR4 (Acute alcoholic liver disease)
SMAD3, CD86, HTR7, IL7, IL9, BIRC3, RAG2 (Acute and chronic colitis)
TF, OGG1, IFNG, NOS2, LIPC (Acute and subacute liver necrosis (disorder))
XRCC4, MPL, TET2, LIG4, GATA2, TP53, JAK2 (Acute blood cancer)
SLC22A5, PCCB, PCCA, ACY1, SCN1A, SLC25A15, SLC19A3 (Acute encephalopathy)
IL1B, CASP8, NLRP3, NLRP1, CASP1, TLR4 (Acute glaucoma)
GALNS, MYOM2, PAGR1, ARF3, GAST, DCN (Acute glomerulonephritis)
ALB, PMP22, TNF, IGLV1-50, TNFRSF1A, HLA-DRB1, PTGDS, RBM45 (Acute inflammatory demyelinating polyneuropathy)
MTAP, FGFR1, ABL1, CRLF2, JAK1, IL7R, JAK2 (Acute lymphoblastic leukemia with lymphomatous features)
CRP, IL1B, ANXA1, COL3A1, PLVAP, ICAM1 (Acute peritonitis)
ABCB1, TAOK3, OPRM1, COMT, UGT2B7 (Acute postoperative pain)
GSTM1, ITGAD, CEL, PARP9, SLC27A5 (Acute respiratory disease)
CXCL8, IL5, CBLIF, IL10, IL6, ABCB6, MPO (Acute respiratory infections)
IL4, IL6, TBXA2R, IL18, FCER2, CEP68 (Acute urticaria)
CPB2, IL6, STAT3, ANG, TNF, IL18 (Acute-Phase Reaction)
MIR3936HG, SLC22A4, SLC22A16, ACADL, SLC16A9 (Acylcarnitines measurement)
CSF1, TNFSF11, GNAS, MOGS, EWSR1 (Adamantinoma)
SLC12A3, CTNNB1, TESC, BRAF, TSC1, PROM1 (Adamantinous Craniopharyngioma)
GRM3, PER2, SMARCA1, CNR1, BAZ1A, WLS, GRM2, SMARCA5 (Addicted to cocaine)
CXCL10, CXCL9, MEFV, CCL19, IL12RB1, TNFRSF1A (Adenitis)
MMP15, MMP14, TIMP3, FUT1, MET, FGFR2 (Adenocarcinoma, Scirrhous)
CALB2, NAB2, STAT6, TNF, ARID1A, ESR1, TP53 (Adenofibroma)
MYB, NFIB, PIK3CA, PTEN, ESR1, TP53 (Adenoid cystic breast carcinoma)
STK11, MLH1, CCND1, CDKN1A, MME, SMN1, SMN2 (Adenomyoma)
SAI1, CDKN2A, ERBB2, S100A4, EGFR, TP53 (Adenosarcoma)
ERBB2, ERG, TMPRSS2, MT-CO2, TP53, PTGS2 (Adenosis)
ADIPOQ, IL17A, LEP, ADIPOR1, LDLR (Adiponectin Deficiency)
